RNA modification: decreased (lithium chloride)
Saccharomyces cerevisiae S288C, Saccharomyces Genome Database phenotype annotations

Parent terms: is a RNA modification: decreased

Genes whose perturbation gives this phenotype (2):
- ATP7 (F1F0 ATP synthase subunit d): null, classical genetics, galactose-containing media, decreased splicing of HAC1 mRNA after treatment with lithium in the presence of galactose PMID:31996377
- COQ3 (hexaprenyldihydroxybenzoate methyltransferase): null, classical genetics, galactose-containing media, decreased splicing of HAC1 mRNA after treatment with lithium in the presence of galactose PMID:31996377
